# canalicular bile acid transmembrane transporter activity

Organism: Sus scrofa
Source: Gene Ontology annotations
Aspect: molecular function
Evidence codes: IBA biological aspect of ancestor

The directed movement of bile acid and bile salts out of a hepatocyte and into the bile canaliculus by means of an agent such as a transporter or pore. Bile canaliculi are the thin tubes formed by hepatocyte membranes. Bile acids are any of a group of steroid carboxylic acids occurring in bile, where they are present as the sodium salts of their amides with glycine or taurine.

Genes annotated directly (1):
- ABCB11 (ATP binding cassette subfamily B member 11): enables, IBA

Identifier: GO:0015126
Parent terms: is a bile acid transmembrane transporter activity
